Phenotype: normal telomere length during G0
Species: Schizosaccharomyces pombe
Database: PomBase single-locus phenotype annotations
Description: A physical cellular phenotype in which telomere length is normal (i.e. indistinguishable from wild type) during G0 phase.
Identifier: FYPO:0006516
Synonyms: normal telomere length during cell quiescence; normal telomere length during quiescence
Parent terms: is a normal telomere length

Genes whose perturbation gives this phenotype (1):
- bqt4 (integral nuclear inner membrane protein Bqt4): bqt4delta (deletion, gel electrophoresis) PMID:31980821
